Organism: Homo sapiens
Source: MSigDB 2026.2.Hs, GO biological process

Members (51):
- ACTN2 (actinin alpha 2)
- ADD1 (adducin 1)
- ADD2 (adducin 2)
- ADD3 (adducin 3)
- ASB2 (ankyrin repeat and SOCS box containing 2)
- AVIL (advillin)
- CAPG (capping actin protein, gelsolin like)
- CAPZA1 (capping actin protein of muscle Z-line subunit alpha 1)
- CAPZA2 (capping actin protein of muscle Z-line subunit alpha 2)
- CAPZA3 (capping actin protein of muscle Z-line subunit alpha 3)
- CAPZB (capping actin protein of muscle Z-line subunit beta)
- CARMIL1 (capping protein regulator and myosin 1 linker 1)
- CARMIL2 (capping protein regulator and myosin 1 linker 2)
- CFL1 (cofilin 1)
- CFL2 (cofilin 2)
- CRACD (capping protein inhibiting regulator of actin dynamics)
- DSTN (destrin, actin depolymerizing factor)
- EPS8 (EGFR pathway substrate 8, signaling adaptor)
- F2RL1 (F2R like trypsin receptor 1)
- FLII (FLII actin remodeling protein)
- GSN (gelsolin)
- LIMA1 (LIM domain and actin binding 1)
- LMOD1 (leiomodin 1)
- LMOD2 (leiomodin 2)
- LMOD3 (leiomodin 3)
- MICAL1 (microtubule associated monooxygenase, calponin and LIM domain containing 1)
- MICAL2 (microtubule associated monooxygenase, calponin and LIM domain containing 2)
- MICAL3 (microtubule associated monooxygenase, calponin and LIM domain containing 3)
- MTPN (myotrophin)
- PDXP (pyridoxal phosphatase)
- PIK3CA (phosphatidylinositol-4,5-bisphosphate 3-kinase catalytic subunit alpha)
- PLEK (pleckstrin)
- PLEKHH2 (pleckstrin homology, MyTH4 and FERM domain containing H2)
- PPP1R9B (protein phosphatase 1 regulatory subunit 9B)
- RDX (radixin)
- SCIN (scinderin)
- SEMA5A (semaphorin 5A)
- SH3BP1 (SH3 domain binding protein 1)
- SVIL (supervillin)
- SWAP70 (switching B cell complex subunit SWAP70)
- TMOD1 (tropomodulin 1)
- TMOD2 (tropomodulin 2)
- TMOD3 (tropomodulin 3)
- TMOD4 (tropomodulin 4)
- TRIOBP (TRIO and F-actin binding protein)
- TWF1 (twinfilin actin binding protein 1)
- TWF2 (twinfilin actin binding protein 2)
- VIL1 (villin 1)
- VILL (villin like)
- WASHC2C (WASH complex subunit 2C)
- WDR1 (WD repeat domain 1)

Gene set: GOBP_ACTIN_FILAMENT_DEPOLYMERIZATION
actin filament depolymerization
Exact source: GO:0030042
